Gene set: Chronic Idiopathic Pulmonary Fibrosis
Species: Homo sapiens
Database: Harmonizome dataset DisGeNET Gene-Disease Associations
Link: https://www.disgenet.org/browser/0/1/0/C3812396
Set type: disease
Association: gene-disease associations curated from genetic association studies
Measurement: genetic association by data aggregation from genome-wide association and other genetic association studies

Genes (10):
CBLIF, COL4A5, CXCL8, CXCR1, CXCR2, IFNG, IL4, KRT8, SLC2A10, TGFB1
